Organism: Mus musculus
Source: Gene Ontology annotations
Aspect: biological process
Evidence codes: IDA direct assay

Genes annotated directly (1):
- Sgpp1 (sphingosine-1-phosphate phosphatase 1): acts upstream of or within, IDA PMID:10859351; IDA PMID:11756451

Further genes annotated to more specific terms (1):
- Sphk2 (sphingosine kinase 2)

GO term: sphinganine-1-phosphate metabolic process
The chemical reactions and pathways involving sphinganine-1-phosphate, the phosphorylated derivative of D-erythro-2-amino-1,3-octadecanediol.
Identifier: GO:0006668
Synonyms: dihydrosphingosine-1-phosphate metabolic process; dihydrosphingosine-1-phosphate metabolism; sphinganine-1-phosphate metabolism
Parent terms: is a phospholipid metabolic process; is a sphingolipid metabolic process
Child terms with annotated genes: sphinganine-1-phosphate biosynthetic process (1)
